Compounds and their targets, Probes & Drugs
Organism: Homo sapiens

PD172009: EGFR (cellular pActivity 6.63)
PD215310: EGFR (cellular pActivity 6.66)
PD141227: EGFR (cellular pActivity 6.79)
EBE-A22: EGFR (cellular pActivity 6.82)
PD182785: EGFR (cellular pActivity 6.85)
PD172013: EGFR (cellular pActivity 6.88)
PD225131: EGFR (cellular pActivity 6.93); BTK (covalent; biochemical pActivity 8.38; cellular pActivity 8.36)
SIAIS126: EGFR (cellular pActivity 7.0)
SIAIS125: EGFR (cellular pActivity 7.0)
PD215311: EGFR (cellular pActivity 7.0); CRBN (cellular pActivity 7.48)
PD172001: EGFR (cellular pActivity 7.11)
PD169852: EGFR (cellular pActivity 7.11); BTK (covalent; biochemical pActivity 8.53; cellular pActivity 8.0)
PD172007: EGFR (cellular pActivity 7.16)
PD142308: EGFR (cellular pActivity 7.34)
DDC-01-163: EGFR (cellular pActivity 7.35)
SJF-1521: EGFR (cellular pActivity 7.41); VHL (cellular pActivity 7.41)
PROTAC EGFR degrader 2: EGFR (cellular pActivity 7.44)
PD171999: EGFR (cellular pActivity 7.45)
PD216438: EGFR (cellular pActivity 7.45); CRBN (cellular pActivity 7.45)
PD142299: EGFR (cellular pActivity 7.46)
EGFR-IN-2: EGFR (cellular pActivity 7.52)
PD243031: EGFR (cellular pActivity 7.52)
QUINAZOLINE: EGFR (cellular pActivity 7.57)
PD182087: EGFR (cellular pActivity 7.58)
PD155733: EGFR (cellular pActivity 7.64)
JBJ-07-038: EGFR (cellular pActivity 7.72)
Gefitinib-based PROTAC 3: EGFR (cellular pActivity 7.79); VHL (cellular pActivity 7.79)
PD182786: EGFR (cellular pActivity 7.82)
PD182802: EGFR (cellular pActivity 7.82)
PROTAC EGFR degrader 7: EGFR (cellular pActivity 7.88); CRBN (cellular pActivity 7.88)
PD218411: EGFR (cellular pActivity 8.0)
PROTAC EGFR degrader 4: EGFR (cellular pActivity 8.09)
PD172302: EGFR (cellular pActivity 8.1)
PD172933: EGFR (cellular pActivity 8.1)
PD182784: EGFR (cellular pActivity 8.3)
PD172308: EGFR (cellular pActivity 8.34)
PD173386: EGFR (cellular pActivity 8.49)
JCN037: EGFR (cellular pActivity 8.5)
PD155731: EGFR (cellular pActivity 8.72)
PROTAC EGFR degrader 3: EGFR (cellular pActivity 9.06)
